SYNGR4 (Homo sapiens): relations recorded in MSigDB transcription factor motif sets

SYNGR4 has its expression controlled by ATP12A; E2F1; E2F4; NRF1; RB1; TFDP1; TFDP2.